mesonephric tubule formation
Rattus norvegicus, Gene Ontology annotations

The developmental process pertaining to the initial formation of a mesonephric tubule from unspecified parts. A mesonephric tubule is an epithelial tube that is part of the mesonephros.

Identifier: GO:0072172
Parent terms: is a nephron tubule formation; part of mesonephric tubule morphogenesis
Child terms with annotated genes: ureteric bud formation (5); specification of mesonephric tubule identity (1); mesonephric duct formation (5)
Aspect: biological process
Evidence codes: IEA electronic annotation; ISO sequence orthology

Genes annotated directly (2):
- Pax2 (paired box 2): involved in, ISO
- Six1 (SIX homeobox 1): involved in, IEA; ISO

Further genes annotated to more specific terms (11):
Mir216b Nog Hnf1b Hs2st1 Gata3 Wnt9b Mir216a Grem1 Gdnf Mir217 Osr1
